Gene set: GOBP_MITOTIC_CELL_CYCLE_PHASE_TRANSITION
Species: Homo sapiens
Database: MSigDB 2026.2.Hs, GO biological process
Description: mitotic cell cycle phase transition
Exact source: GO:0044772

Members (438):
ABCB1, ABRAXAS1, ACTB, ACTL6A, ACTL6B, ACVR1, ACVR1B, ADAM17, ADAMTS1, AIF1, AKT1, AMBRA1, ANAPC1, ANAPC11, ANAPC15, ANAPC2, ANAPC4, ANAPC5, ANAPC7, ANKRD17, ANLN, APC, APPL1, APPL2, ARID1A,
ARID1B, ARID2, ARPP19, ATM, ATR, AURKA, AURKB, AURKC, AVEN, BABAM1, BABAM2, BARD1, BCAT1, BCL7A, BCL7B, BCL7C, BIRC5, BLM, BRCA1, BRCC3, BRD4, BRD7, BRSK1, BRSK2, BUB1,
BUB1B, BUB3, CACNB4, CACUL1, CAMK2A, CCDC57, CCL2, CCNA1, CCNA2, CCNB1, CCNB2, CCNB3, CCND1, CCND2, CCND3, CCNE1, CCNE2, CCNF, CCNG1, CCNG2, CCNH, CCNI, CCNI2, CCNJ, CCNJL,
CCNO, CCNP, CCNY, CDC14A, CDC14B, CDC14C, CDC16, CDC20, CDC23, CDC25A, CDC25B, CDC25C, CDC27, CDC34, CDC6, CDC7, CDC73, CDCA8, CDK1, CDK10, CDK14, CDK2, CDK2AP2, CDK3, CDK4,
CDK5RAP2, CDK5RAP3, CDK6, CDK7, CDKN1A, CDKN1B, CDKN1C, CDKN2A, CDKN2B, CDKN2C, CDKN2D, CDKN3, CENPE, CENPF, CHEK1, CHEK2, CHFR, CHMP2A, CHMP4B, CHMP4C, CHMP7, CKS1B, CKS2, CLASP1, CLASP2,
CLSPN, CPAP, CPSF3, CRLF3, CTDP1, CUL1, CUL2, CUL3, CUL4A, CUL4B, CUL5, CYP1A1, DACT1, DBF4, DBF4B, DCUN1D3, DDB1, DDR2, DDX3X, DGKZ, DLG1, DLGAP5, DNM2, DONSON, DPF1,
DPF2, DPF3, DTL, DUSP1, DYNC1H1, DYNC1I1, DYNC1I2, DYNC1LI1, DYNLL1, DYNLL2, DYNLRB1, DYNLRB2, DYNLT1, DYNLT3, E2F1, E2F3, E2F7, EGFR, EIF4E, EIF4EBP1, EIF4G1, ENSA, EPS8, ERCC2, ERCC3,
ESPL1, ETAA1, FAM107A, FBXL15, FBXL7, FBXO31, FBXO43, FBXO5, FGF10, FHL1, FOXM1, FOXN3, FZR1, GEN1, GFI1B, GPNMB, GPR132, GSPT1, GTPBP4, HASPIN, HECW2, HEXIM2, HINFP, HUS1, HUS1B,
ID2, IER3, IK, INCENP, INHBA, INIP, INO80, INTS3, JADE1, KANK2, KCNA5, KCNH5, KDM8, KHDRBS1, KIF14, KLF11, KLF4, KLHL18, KLHL22, KMT2E, KNL1, KNTC1, LATS1, LATS2, LCMT1,
LSM10, LSM11, MAD1L1, MAD2L1, MAD2L1BP, MAD2L2, MAP3K20, MARK3, MASTL, MBLAC1, MBTPS1, MELK, MIIP, MIR133A1, MIR133B, MIR137, MIR15A, MIR15B, MIR16-1, MIR193A, MIR195, MIR19B1, MIR208A, MIR214, MIR221,
MIR222, MIR26A1, MIR29A, MIR29B1, MIR29C, MIR30C2, MIR362, MIR372, MIR451A, MIR495, MIR515-1, MIR519D, MIR520A, MIR520H, MIR638, MIR892B, MNAT1, MRE11, MRNIP, MTBP, MUC1, MYC, MYO16, NABP1, NABP2,
NAE1, NBN, NDC80, NEK11, NEK2, NEK6, NES, NOP53, NPM2, NSMCE2, NUF2, PABIR1, PBRM1, PDIK1L, PHF10, PHF8, PHOX2B, PIAS1, PIM1, PIM2, PINX1, PKD1, PKD2, PKMYT1, PLCB1,
PLK1, PLK2, PLK3, PLK5, POLE, PPME1, PPP1R9B, PPP2CA, PPP2R2D, PPP6C, PRAP1, PRKDC, PRMT2, PRP4K, PSMA1, PSMA2, PSMA3, PSMA4, PSMA5, PSMA6, PSMA7, PSMB1, PSMB2, PSMB3, PSMB4,
PSMB5, PSMB6, PSMB7, PSME1, PSME2, PSME3, PTEN, PTENP1-AS, PTPN6, RAB11A, RAD17, RAD21, RAD50, RAD51B, RAD51C, RB1, RBBP8, RBL1, RBL2, RBX1, RCC1, RCC2, RDX, RFPL1, RFWD3,
RGCC, RINT1, RIOK2, RPA2, RPS27L, RPS6KB1, RPTOR, RRM1, RRM2, RRM2B, SASS6, SDE2, SIRT2, SKA1, SKA3, SKP1, SKP2, SLFN11, SMARCA2, SMARCA4, SMARCB1, SMARCC1, SMARCC2, SMARCD1, SMARCD2,
SMARCD3, SMARCE1, SPAST, SPC24, SPC25, SPDL1, SPDYA, STIL, STK35, STOX1, TACC3, TAF2, TAOK1, TAOK2, TAOK3, TCF3, TERT, TEX14, TFAP4, TFDP1, TFDP3, TGFB1, TICRR, TM4SF5, TMEM14B,
TOPBP1, TP53, TPD52L1, TPR, TRIAP1, TRIM39, TRIM71, TRIP13, TTK, UBD, UBE2A, UBE2C, UBE2E2, UBE2S, UIMC1, USH1C, USP22, USP26, USP29, USP37, USP44, VPS4A, VPS4B, WAC, WEE1,
XPC, XRCC3, ZC3H12D, ZFP36L1, ZFP36L2, ZFYVE19, ZNF207, ZNF324, ZNF655, ZNF830, ZW10, ZWILCH, ZWINT
